GO term: response to rotenone
Species: Drosophila melanogaster
Database: Gene Ontology annotations
Description: Any process that results in a change in state or activity of a cell or an organism (in terms of movement, secretion, enzyme production, gene expression, etc.) as a result of a rotenone stimulus.
Identifier: GO:1904647
Parent terms: is a response to ketone
Aspect: biological process
Evidence codes: IMP mutant phenotype

Genes annotated directly (1):
- Vps35 (Vacuolar protein sorting 35): involved in, IMP PMID:24915984
